neutrophil
Homo sapiens, Harmonizome dataset TISSUES Curated Tissue Protein Expression Evidence Scores

A granulocyte that is the chief phagocytic white blood cell of the blood. (BRENDA Tissue and Enzyme Source Ontology, BTO_0000130)

Set type: tissue
Association: protein-tissue associations by integrating evidence from manual literature curation
Measurement: association by literature curation

Genes (31):
AZU1, CD164, MMP9, CXCL8, TREM1, SELPLG, GCA, TNFRSF1A, VNN3P, S100A12, PLBD1, TNFSF13B, CDC42, SIRPB1, TAPBP, SMAP2, VNN2, PRTN3, LCN2, LAT2, CTSG, RAC2, STX4, BLTP1, S100A8,
MMP8, ARHGDIA, HCAR2, ELANE, CXCR4, SNAP23
